TG(16:1(9Z)/20:2n6/22:5(4Z,7Z,10Z,13Z,16Z))
Homo sapiens, Harmonizome dataset HMDB Metabolites of Enzymes

Link: http://www.hmdb.ca/metabolites/HMDB48801
Set type: metabolite
Association: protein-metabolite associations by manual literature curation
Measurement: association by literature curation

Genes (34):
- APOA1 (apolipoprotein A1)
- APOA4 (apolipoprotein A4)
- APOA5 (apolipoprotein A5)
- APOB (apolipoprotein B)
- APOC3 (apolipoprotein C3)
- APOE (apolipoprotein E)
- CD36 (CD36 molecule (CD36 blood group))
- CEL (carboxyl ester lipase)
- CES1 (carboxylesterase 1)
- CETP (cholesteryl ester transfer protein)
- CPT1A (carnitine palmitoyltransferase 1A)
- CPT1B (carnitine palmitoyltransferase 1B)
- CPT2 (carnitine palmitoyltransferase 2)
- DGAT1 (diacylglycerol O-acyltransferase 1)
- DGAT2 (diacylglycerol O-acyltransferase 2)
- LIPA (lipase A, lysosomal acid type)
- LIPC (lipase C, hepatic type)
- LIPE (lipase E, hormone sensitive type)
- LIPF (lipase F, gastric type)
- LIPG (lipase G, endothelial type)
- LPL (lipoprotein lipase)
- MGLL (monoglyceride lipase)
- MOGAT1 (monoacylglycerol O-acyltransferase 1)
- MOGAT2 (monoacylglycerol O-acyltransferase 2)
- MOGAT3 (monoacylglycerol O-acyltransferase 3)
- MTTP (microsomal triglyceride transfer protein)
- P4HB (prolyl 4-hydroxylase subunit beta)
- PLB1 (phospholipase B1)
- PNLIP (pancreatic lipase)
- PNLIPRP1 (pancreatic lipase related protein 1)
- PNLIPRP2 (pancreatic lipase related protein 2 (gene/pseudogene))
- PNPLA3 (patatin like domain 3, 1-acylglycerol-3-phosphate O-acyltransferase)
- PNPLA4 (patatin like domain 4, phospholipase and triacylglycerol lipase)
- SLC27A1 (solute carrier family 27 member 1)
